Phenotype: absent utricle
Species: Mus musculus
Database: Mouse Genome Informatics, Mammalian Phenotype annotations of single-gene genotypes
Description: absence of the larger of the two sacs in the vestibule
Identifier: MP:0004369
Parent terms: is a abnormal utricle morphology

Genes whose perturbation gives this phenotype (6):
- Hoxa1 (homeobox A1): Hoxa1<tm1Ipc>/Hoxa1<tm1Ipc> PMID:11528388
- Slc25a13 (solute carrier family 25 (mitochondrial carrier, adenine nucleotide translocator), member 13): Slc25a13<hspn>/Slc25a13<hspn> PMID:29301908
- Shh (sonic hedgehog signaling molecule): Shh<tm1Chg>/Shh<tm1Chg> PMID:12231626
- Pax2 (paired box 2): Pax2<1Neu>/Pax2<1Neu> PMID:8943028
- Gata3 (GATA binding protein 3): Gata3<tm1Gsv>/Gata3<tm1Gsv> PMID:11135239; Gata3<tm2Gsv>/Gata3<tm2Gsv> PMID:11135239
- Lmx1a (LIM homeobox transcription factor 1 alpha): Lmx1a<dr-10J>/Lmx1a<dr-10J>
